RAB24 (Homo sapiens): relations recorded in MSigDB transcription factor motif sets

RAB24 has its expression controlled by ARNT; ATF2; CREB1; ELK1; GATA1; LEF1; LMO2; MYC; NFIL3; PITX2; REPIN1; TCF3; XBP1.